Vars
Mus musculus, miEAA, NPInter mature

microRNAs (5):
- mmu-miR-296-5p
- mmu-miR-328-3p
- mmu-miR-423-3p
- mmu-miR-6395
- mmu-miR-744-5p
